RPL3
Saccharomyces cerevisiae, Enrichr library PPI Hub Proteins

Set type: proteins that physically interact with the named protein or belong to its complex
Resource: http://amp.pharm.mssm.edu/X2K

Genes (166):
SSB2, SLA1, PWP2, RASSF8, RIX7, AMN1, PRKAB1, MAK5, MEC1, TOY, ROX3, PSTPIP1, SKI3, BUD20, PUS1, TSP, PIN4, SGK, IFA38, MYO10A, CG12260, NDRG1, NOC2, PRP43, PCT1,
EIF6, RPF2, GRB2, LSG1, COX15, HSP82, YDJ1, NOP7, BFR1, TRIM9, SMC3, SSA1, CNBP, SRC64B, PIC2, YWHAG, HALE, SCJ1, ZNF9, HSP42, 231403, CDC42BPB, BRX1, NOG2, RPL2A,
MCD1, CCL1, SPB4, PIN3, SPINDLY, SEC31, ARB1, TP63, ARF2, TOM71, IKBKE, CG17118, KRI1, PRS3, APM1, MAGEB2, SRV2, ITGB4BP, RLI1, MRPL39, ACS2, RPL18A, GAR1, LOC1, SSZ1,
MAP3K1, KGD1, SGK1, PCS60, SUP45, SSB1, NOP15, SDA1, UTP22, CGR1, CWP2, GCD11, ACTR6, RPS19A, MAP1LC3A, C901, BET3, SUMO2, APG5L, GPT2, NIMC1, LOC375078, NCL1, MTK, FUN12,
EIF1B, ARRB1, RTG2, PUF6, MAK21, LYAR, RSR1, ARD1, ARO1, HTA2, SMX2, SSE1, BUD14, ZUO1, USF2, GRASP65, NMD3, EIF2C2, TRAM, ARX1, TJ, RRP12, ERB1, DBP8, SSF1,
MSS116, GC20, SMNDC1, SLC1, COQ4, CHD1, BCAR3, MAP3K14, CBF5, MYO3, RIX1, ATG5, OX, CAB5, MHR1, OXA1, GABARAPL2, CIC1, NSA2, EGD2, IPP1, HCA4, GCN5, GABARAP, NOP4,
YNK1, NOP2, TIF6, FPR4, DBP9, APL2, MED2, NEW1, SMAD3, YME2, RRS1, GABARAPL1, NUG1, CUP, HMO1, ARRB2
